Autosomal recessive inheritance (part 1 of 9)
Homo sapiens, Human Phenotype Ontology gene annotations

A mode of inheritance that is observed for traits related to a gene encoded on one of the autosomes (i.e., the human chromosomes 1-22) in which a trait manifests in individuals with two pathogenic alleles, either homozygotes (two copies of the same mutant allele) or compound heterozygotes (whereby each copy of a gene has a distinct mutant allele).

Identifier: HP:0000007
Synonyms: Autosomal recessive; biallelic_autosomal
Parent terms: is a Mendelian inheritance

Genes with this phenotype in their diseases (3223):
- BMPER: diaphanospondylodysostosis (OMIM:608022)
- EDEM3: congenital disorder of glycosylation, type 2v (OMIM:619493)
- PLCH1: holoprosencephaly 14 (OMIM:619895)
- ANGPTL3: familial hypobetalipoproteinemia 2 (OMIM:605019)
- ETFB: multiple acyl-CoA dehydrogenase deficiency (OMIM:231680)
- GNAT2 (G protein subunit alpha transducin 2): achromatopsia 4 (OMIM:613856)
- FDX2: mitochondrial myopathy, episodic, with optic atrophy and reversible leukoencephalopathy (OMIM:251900)
- NDUFA13: mitochondrial complex I deficiency, nuclear type 28 (OMIM:618249)
- ESRP1: hearing loss, autosomal recessive 109 (OMIM:618013)
- CACNA1D: sinoatrial node dysfunction and deafness (OMIM:614896)
- NLRP7: hydatidiform mole, recurrent, 1 (OMIM:231090)
- ITGA2B: Glanzmann thrombasthenia 1 (OMIM:273800)
- YARS2: myopathy, lactic acidosis, and sideroblastic anemia 2 (OMIM:613561)
- C2CD3: orofaciodigital syndrome type 14 (OMIM:615948)
- DNAAF3: primary ciliary dyskinesia 2 (OMIM:606763)
- SMPD4: neurodevelopmental disorder with microcephaly, arthrogryposis, and structural brain anomalies (OMIM:618622)
- ZFYVE19: cholestasis, progressive familial intrahepatic, 9 (OMIM:619849)
- CCDC146: spermatogenic failure 94 (OMIM:620850)
- PRG4: camptodactyly-arthropathy-coxa vara-pericarditis syndrome (OMIM:208250)
- SBF1: Charcot-Marie-Tooth disease type 4B3 (OMIM:615284)
- UVSSA: UV-sensitive syndrome 3 (OMIM:614640)
- SLC19A3: biotin-responsive basal ganglia disease (OMIM:607483)
- PPOX: variegate porphyria, childhood-onset (OMIM:620483)
- AGTR1: renal tubular dysgenesis of genetic origin (OMIM:267430)
- LBX1: central hypoventilation syndrome, congenital, 3 (OMIM:619483)
- TNFSF11: autosomal recessive osteopetrosis 2 (OMIM:259710)
- BCKDHA: maple syrup urine disease type 1A (OMIM:248600)
- ADAM9: cone-rod dystrophy 9 (OMIM:612775)
- TMPRSS15: congenital enteropathy due to enteropeptidase deficiency (OMIM:226200)
- ROR2: autosomal recessive Robinow syndrome (OMIM:268310)
- PEX14: peroxisome biogenesis disorder 13A (Zellweger) (OMIM:614887)
- TRAPPC12: early-onset progressive encephalopathy-hearing loss-pons hypoplasia-brain atrophy syndrome (OMIM:617669)
- APOC2: familial apolipoprotein C-II deficiency (OMIM:207750)
- DNAAF4: primary ciliary dyskinesia 25 (OMIM:615482)
- TELO2: TELO2-related intellectual disability-neurodevelopmental disorder (OMIM:616954)
- PTPN23 (protein tyrosine phosphatase non-receptor type 23): neurodevelopmental disorder and structural brain anomalies with or without seizures and spasticity (OMIM:618890)
- FNIP1: immunodeficiency 93 and hypertrophic cardiomyopathy (OMIM:619705)
- MLYCD: malonic aciduria (OMIM:248360)
- FSHR: ovarian dysgenesis 1 (OMIM:233300)
- KISS1R: hypogonadotropic hypogonadism 7 with or without anosmia (OMIM:146110); hypogonadotropic hypogonadism 8 with or without anosmia (OMIM:614837)
- VKORC1: vitamin K-dependent clotting factors, combined deficiency of, type 2 (OMIM:607473)
- FUT1: Bombay phenotype (OMIM:616754)
- MYD88: pyogenic bacterial infections due to MyD88 deficiency (OMIM:612260)
- FGF20: renal hypodysplasia/aplasia 2 (OMIM:615721)
- CRIPT: Rothmund-Thomson syndrome type 3 (OMIM:615789)
- CHKB: megaconial type congenital muscular dystrophy (OMIM:602541)
- SFRP4: Pyle disease (OMIM:265900)
- COL7A1: recessive dystrophic epidermolysis bullosa (OMIM:226600); pretibial dystrophic epidermolysis bullosa (OMIM:131850); transient bullous dermolysis of the newborn (OMIM:131705); 1 more
- CCT5: hereditary sensory and autonomic neuropathy with spastic paraplegia (OMIM:256840)
- CYB5A: methemoglobinemia type 4 (OMIM:250790)
- GRIN1: neurodevelopmental disorder with or without hyperkinetic movements and seizures, autosomal recessive (OMIM:617820); developmental and epileptic encephalopathy 101 (OMIM:619814)
- FUT8: congenital disorder of glycosylation with defective fucosylation 1 (OMIM:618005)
- GUF1 (GTP binding elongation factor GUF1): developmental and epileptic encephalopathy, 40 (OMIM:617065)
- DIS3L2: Perlman syndrome (OMIM:267000)
- WDR81: cerebellar ataxia, impaired intellectual development, and dysequilibrium syndrome 2 (OMIM:610185); hydrocephalus, congenital, 3, with brain anomalies (OMIM:617967)
- FOXE1: Bamforth-Lazarus syndrome (OMIM:241850)
- ARHGDIA: nephrotic syndrome, type 8 (OMIM:615244)
- ALOX12B: autosomal recessive congenital ichthyosis 2 (OMIM:242100)
- PRIM1: primordial dwarfism-immunodeficiency-lipodystrophy syndrome (OMIM:620005)
- TUBB8: oocyte maturation defect 2 (OMIM:616780)
- RNPC3: isolated growth hormone deficiency, type 5 (OMIM:618160)
- ERCC6L2: pancytopenia-developmental delay syndrome (OMIM:615715)
- CCDC32: cardiofacioneurodevelopmental syndrome (OMIM:619123)
- NDUFS2: mitochondrial complex I deficiency, nuclear type 6 (OMIM:618228); Leber Hereditary Optic Neuropathy, Autosomal Recessive  2 (OMIM:620569)
- BLTP1: Alkuraya-Kucinskas syndrome (OMIM:617822)
- DRC4: primary ciliary dyskinesia 33 (OMIM:616726)
- SMG9: heart and brain malformation syndrome (OMIM:616920); NEURODEVELOPMENTAL DISORDER WITH INTENTION TREMOR, PYRAMIDAL SIGNS, DYSPRAXIA, AND OCULAR ANOMALIES (OMIM:619995)
- ACBD5: retinal dystrophy with leukodystrophy (OMIM:618863)
- GNB5: Lodder-Merla syndrome, type 1, with impaired intellectual development and cardiac arrhythmia (OMIM:617173); language delay and attention deficit-hyperactivity disorder/cognitive impairment with or without cardiac arrhythmia (OMIM:617182)
- AGRN: congenital myasthenic syndrome 8 (OMIM:615120)
- ALPL: infantile hypophosphatasia (OMIM:241500); childhood hypophosphatasia (OMIM:241510); adult hypophosphatasia (OMIM:146300)
- LRP1: keratosis pilaris atrophicans (OMIM:604093)
- TBC1D24: Rolandic epilepsy-paroxysmal exercise-induced dystonia-writer's cramp syndrome (OMIM:608105); familial infantile myoclonic epilepsy (OMIM:605021); autosomal recessive nonsyndromic hearing loss 86 (OMIM:614617); 2 more
- SLC37A4: glycogen storage disease Ib (OMIM:232220); glycogen storage disease Ib (OMIM:232240)
- ZBTB24 (zinc finger and BTB domain containing 24): immunodeficiency-centromeric instability-facial anomalies syndrome 2 (OMIM:614069)
- LDLR: hypercholesterolemia, familial, 1 (OMIM:143890)
- GPAA1: glycosylphosphatidylinositol biosynthesis defect 15 (OMIM:617810)
- GATA6: conotruncal heart malformations (OMIM:217095)
- MAP3K14: immunodeficiency 112 (OMIM:620449)
- PCYT1A: Congenital Generalized Lipodystrophy Type 5 (OMIM:620680); spondylometaphyseal dysplasia-cone-rod dystrophy syndrome (OMIM:608940)
- INPP4A: neurodevelopmental disorder with growth impairment, quadriparesis, and poor or absent speech (OMIM:621354)
- SYNJ1: developmental and epileptic encephalopathy, 53 (OMIM:617389); early-onset Parkinson disease 20 (OMIM:615530)
- MPV17: mitochondrial DNA depletion syndrome 6 (hepatocerebral type) (OMIM:256810); Charcot-Marie-Tooth disease, axonal, type 2EE (OMIM:618400)
- TP73: ciliary dyskinesia, primary, 47, and lissencephaly (OMIM:619466)
- DNAJB2: neuronopathy, distal hereditary motor, autosomal recessive 5 (OMIM:614881)
- PPM1K: maple syrup urine disease, mild variant (OMIM:615135)
- REL: immunodeficiency 92 (OMIM:619652)
- SPG7: hereditary spastic paraplegia 7 (OMIM:607259)
- PPP1R21: neurodevelopmental disorder with hypotonia, facial dysmorphism, and brain abnormalities (OMIM:619383)
- SCYL1: acute infantile liver failure-cerebellar ataxia-peripheral sensory motor neuropathy syndrome (OMIM:616719)
- HERC1: macrocephaly, dysmorphic facies, and psychomotor retardation (OMIM:617011)
- DYNC2I2 (dynein 2 intermediate chain 2): short-rib thoracic dysplasia 11 with or without polydactyly (OMIM:615633)
- DOCK8: combined immunodeficiency due to DOCK8 deficiency (OMIM:243700)
- BORCS8: neurodegeneration, infantile-onset, with optic atrophy and brain abnormalities (OMIM:620987)
- OXCT1: succinyl-CoA:3-ketoacid CoA transferase deficiency (OMIM:245050)
- MRE11: ataxia-telangiectasia-like disorder 1 (OMIM:604391)
- COL27A1: Steel syndrome (OMIM:615155)
- EIF2B4: leukoencephalopathy with vanishing white matter 4 (OMIM:620314)
- AKR1C2: 46,XY disorder of sex development due to testicular 17,20-desmolase deficiency (OMIM:614279)
- RSPH3: primary ciliary dyskinesia 32 (OMIM:616481)
- IGSF3: familial congenital nasolacrimal duct obstruction (OMIM:149700)
- PKHD1L1: autosomal recessive nonsyndromic hearing loss 124 (OMIM:620794)
- UFSP2: developmental and epileptic encephalopathy 106 (OMIM:620028)
- CRX: retinitis pigmentosa (OMIM:268000); Leber congenital amaurosis 7 (OMIM:613829)
- MMAA: methylmalonic aciduria, cblA type (OMIM:251100)
- DHCR24: desmosterolosis (OMIM:602398)
- UNC93B1: encephalopathy, acute, infection-induced (herpes-specific), susceptibility to, 1 (OMIM:610551)
- HK1: non-spherocytic hemolytic anemia due to hexokinase deficiency (OMIM:235700); Charcot-Marie-Tooth disease type 4G (OMIM:605285)
- CCIN: spermatogenic failure 91 (OMIM:620838)
- ISG15: Mendelian susceptibility to mycobacterial diseases due to complete ISG15 deficiency (OMIM:616126)
- DNAAF2: primary ciliary dyskinesia 10 (OMIM:612518)
- RSRC1: intellectual developmental disorder, autosomal recessive 70 (OMIM:618402)
- RFX5: MHC class II deficiency 5 (OMIM:620818); MHC class II deficiency 3 (OMIM:620816)
- NPHP4: Senior-Loken syndrome 4 (OMIM:606996); nephronophthisis 4 (OMIM:606966)
- RIN2: RIN2 syndrome (OMIM:613075)
- MMP20: amelogenesis imperfecta hypomaturation type 2A2 (OMIM:612529)
- HPD: tyrosinemia type III (OMIM:276710)
- GOT2: developmental and epileptic encephalopathy, 82 (OMIM:618721)
- DUSP6: hypogonadotropic hypogonadism 7 with or without anosmia (OMIM:146110)
- WIPF1 (WAS/WASL interacting protein family member 1): Wiskott-Aldrich syndrome 2 (OMIM:614493)
- CC2D2A: COACH Syndrome 2 (OMIM:619111); retinitis pigmentosa 93 (OMIM:619845); Joubert syndrome 9 (OMIM:612285); 1 more
- MYBPC3: hypertrophic cardiomyopathy 4 (OMIM:115197)
- CKAP2L: Filippi syndrome (OMIM:272440)
- GPR161: medulloblastoma (OMIM:155255)
- SNX14: autosomal recessive spinocerebellar ataxia 20 (OMIM:616354)
- WHRN: Usher syndrome type 2D (OMIM:611383); autosomal recessive nonsyndromic hearing loss 31 (OMIM:607084)
- PITRM1: spinocerebellar ataxia, autosomal recessive 30 (OMIM:619405)
- TEX14: spermatogenic failure 23 (OMIM:617707)
- FBXO31: intellectual developmental disorder, autosomal recessive 45 (OMIM:615979)
- CFAP43: spermatogenic failure 19 (OMIM:617592)
- AHI1: Joubert syndrome 3 (OMIM:608629)
- CFAP53: heterotaxy, visceral, 6, autosomal (OMIM:614779)
- ODAPH: amelogenesis imperfecta hypomaturation type 2A4 (OMIM:614832)
- ING1 (inhibitor of growth family member 1): head and neck squamous cell carcinoma (OMIM:275355)
- CREB3L1: osteogenesis imperfecta type 16 (OMIM:616229)
- COX5A: mitochondrial complex IV deficiency, nuclear type 20 (OMIM:619064)
- AAAS: triple-A syndrome (OMIM:231550)
- TRIM33: Developmental Dysplasia of the Hip 4 (OMIM:621311)
- MPLKIP: trichothiodystrophy 4, nonphotosensitive (OMIM:234050)
- EDAR: ectodermal dysplasia 10B, hypohidrotic/hair/tooth type, autosomal recessive (OMIM:224900)
- MADD: deeah syndrome (OMIM:619004); neurodevelopmental disorder with dysmorphic facies, impaired speech, and hypotonia (OMIM:619005)
- MDM2: lessel-kubisch syndrome (OMIM:618681)
- IFT52: short-rib thoracic dysplasia 16 with or without polydactyly (OMIM:617102)
- IL6ST: hyper-IgE recurrent infection syndrome 4, autosomal recessive (OMIM:618523); Stuve-Wiedemann syndrome 2 (OMIM:619751)
- DPYS: dihydropyrimidinuria (OMIM:222748)
- GRM7 (glutamate metabotropic receptor 7): neurodevelopmental disorder with seizures, hypotonia, and brain imaging abnormalities (OMIM:618922)
- SLC34A1: Fanconi renotubular syndrome 2 (OMIM:613388); hypercalcemia, infantile, 2 (OMIM:616963)
- GINS3: Meier-Gorlin syndrome 9 (OMIM:621512)
- KIAA0753: Joubert syndrome 38 (OMIM:619476); short-rib thoracic dysplasia 21 without polydactyly (OMIM:619479); orofaciodigital syndrome XV (OMIM:617127)
- STUB1: autosomal recessive spinocerebellar ataxia 16 (OMIM:615768)
- LRPAP1: myopia 23, autosomal recessive (OMIM:615431)
- PET100: mitochondrial complex IV deficiency, nuclear type 12 (OMIM:619055)
- NEK2: retinitis pigmentosa 67 (OMIM:615565)
- PEX1: peroxisome biogenesis disorder 1A (Zellweger) (OMIM:214100); Heimler syndrome 1 (OMIM:234580); peroxisome biogenesis disorder 1B (OMIM:601539)
- NSRP1 (nuclear speckle splicing regulatory protein 1): neurodevelopmental disorder with spasticity, seizures, and brain abnormalities (OMIM:620001)
- MDGA2: developmental and epileptic encephalopathy 122 (OMIM:621608)
- SPRTN: progeroid features-hepatocellular carcinoma predisposition syndrome (OMIM:616200)
- TRIM36 (tripartite motif containing 36): anencephaly 1 (OMIM:206500)
- PAX7: myopathy, congenital, progressive, with scoliosis (OMIM:618578)
- TRIP13: mosaic variegated aneuploidy syndrome 3 (OMIM:617598); oocyte maturation defect 9 (OMIM:619011)
- MYO5A: Griscelli syndrome type 1 (OMIM:214450)
- SLC7A9: cystinuria (OMIM:220100)
- TUSC3: intellectual developmental disorder, autosomal recessive 7 (OMIM:611093)
- AXL: hypogonadotropic hypogonadism 7 with or without anosmia (OMIM:146110)
- CEP63: Seckel syndrome 6 (OMIM:614728)
- FMN2: intellectual developmental disorder, autosomal recessive 47 (OMIM:616193)
- ERCC2: xeroderma pigmentosum group D (OMIM:278730); cerebrooculofacioskeletal syndrome 2 (OMIM:610756); trichothiodystrophy 1, photosensitive (OMIM:601675)
- ROBO3: gaze palsy, familial horizontal, with progressive scoliosis 1 (OMIM:607313)
- PRKG2: spondylometaphyseal dysplasia, pagnamenta type (OMIM:619638); acromesomelic dysplasia 4 (OMIM:619636)
- TACR3: hypogonadotropic hypogonadism 7 with or without anosmia (OMIM:146110); hypogonadotropic hypogonadism 11 with or without anosmia (OMIM:614840)
- ADGRV1: Usher syndrome type 2C (OMIM:605472)
- DOCK2: DOCK2 deficiency (OMIM:616433)
- BCHE: butyrylcholinesterase deficiency (OMIM:617936)
- ATIC: AICA-ribosiduria (OMIM:608688)
- APRT: adenine phosphoribosyltransferase deficiency (OMIM:614723)
- CYP19A1: aromatase deficiency (OMIM:613546)
- LRIT3 (leucine rich repeat, Ig-like and transmembrane domains 3): congenital stationary night blindness 1F (OMIM:615058)
- TRIOBP: autosomal recessive nonsyndromic hearing loss 28 (OMIM:609823)
- TRNT1: retinitis pigmentosa and erythrocytic microcytosis (OMIM:616959); congenital sideroblastic anemia-B-cell immunodeficiency-periodic fever-developmental delay syndrome (OMIM:616084)
- TSPOAP1: dystonia 22, adult-onset (OMIM:620456); dystonia 22, juvenile-onset (OMIM:620453)
- HAMP: hemochromatosis type 2B (OMIM:613313)
- IFT122: cranioectodermal dysplasia 1 (OMIM:218330)
- CLCN7: autosomal recessive osteopetrosis 4 (OMIM:611490)
- CARD10: immunodeficiency 89 and autoimmunity (OMIM:619632)
- SAMD9: normophosphatemic familial tumoral calcinosis (OMIM:610455)
- PRCD: retinitis pigmentosa 36 (OMIM:610599)
- GTF2E2: trichothiodystrophy 6, nonphotosensitive (OMIM:616943)
- GPR68: amelogenesis imperfecta, hypomaturation type, IIa6 (OMIM:617217)
- MYMK: Carey-Fineman-Ziter syndrome 1 (OMIM:254940)
- DNALI1 (dynein axonemal light intermediate chain 1): spermatogenic failure 83 (OMIM:620354)
- COPG1: immunodeficiency 128 (OMIM:620983)
- SEL1L: progressive ataxia absent speech neurodevelopmental disorder with poor growth and dysmorphic facies (OMIM:621067)
- COX4I1: mitochondrial complex IV deficiency, nuclear type 16 (OMIM:619060)
- ADCY1 (adenylate cyclase 1): autosomal recessive nonsyndromic hearing loss 44 (OMIM:610154)
- IL17RC (interleukin 17 receptor C): candidiasis, familial, 9 (OMIM:616445)
- MCAT: optic atrophy 15 (OMIM:620583)
- EXOSC9: pontocerebellar hypoplasia, type 1D (OMIM:618065)
- LRP2: Donnai-Barrow syndrome (OMIM:222448)
- CD81: immunodeficiency, common variable, 6 (OMIM:613496)
- LMNA: Emery-Dreifuss muscular dystrophy 3, autosomal recessive (OMIM:616516); Hutchinson-Gilford progeria syndrome (OMIM:176670); Charcot-Marie-Tooth disease type 2B1 (OMIM:605588); 1 more
- LDB3: cardiomyopathy, dilated, 2l (OMIM:621237)
- MICOS13: combined oxidative phosphorylation deficiency 37 (OMIM:618329)
- SLC18A2: brain dopamine-serotonin vesicular transport disease (OMIM:618049)
- MCM4: primary immunodeficiency with natural-killer cell deficiency and adrenal insufficiency (OMIM:609981)
- DEGS1: leukodystrophy, hypomyelinating, 18 (OMIM:618404)
- DHX37: neurodevelopmental disorder with brain anomalies and with or without vertebral or cardiac anomalies (OMIM:618731)
- ORAI1: combined immunodeficiency due to ORAI1 deficiency (OMIM:612782)
- RMP64: anauxetic dysplasia 3 (OMIM:618853)
- ROBO1: neurooculorenal syndrome (OMIM:620305); nystagmus, congenital, autosomal recessive (OMIM:257400)
- GLRA1: hyperekplexia 1 (OMIM:149400)
- DCAF17 (DDB1 and CUL4 associated factor 17): Woodhouse-Sakati syndrome (OMIM:241080)
- ADAMTS13: congenital thrombotic thrombocytopenic purpura (OMIM:274150)
- ADCY6 (adenylate cyclase 6): lethal congenital contracture syndrome 8 (OMIM:616287)
- POMC: obesity due to pro-opiomelanocortin deficiency (OMIM:609734); inherited obesity (OMIM:601665)
- KCNMA1: cerebellar atrophy, developmental delay, and seizures (OMIM:617643)
- BBS1: Bardet-Biedl syndrome 1 (OMIM:209900)
- CPS1: carbamoyl phosphate synthetase I deficiency disease (OMIM:237300)
- KNSTRN: Roifman-Chitayat Syndrome (OMIM:613328)
- RFXANK: MHC class II deficiency 2 (OMIM:620815)
- NDUFA12: mitochondrial complex I deficiency, nuclear type 23 (OMIM:618244)
- PKP1: epidermolysis bullosa simplex due to plakophilin deficiency (OMIM:604536)
- SDC3: inherited obesity (OMIM:601665)
- TTC7A: gastrointestinal defects and immunodeficiency syndrome 1 (OMIM:243150)
- DNAH1: spermatogenic failure 18 (OMIM:617576); ciliary dyskinesia, primary, 37 (OMIM:617577)
- PARK7: autosomal recessive early-onset Parkinson disease 7 (OMIM:606324)
- GSC: short stature-auditory canal atresia-mandibular hypoplasia-skeletal anomalies syndrome (OMIM:602471)
- RYR1: congenital multicore myopathy with external ophthalmoplegia (OMIM:255320); central core myopathy (OMIM:117000)
- MMUT: methylmalonic aciduria due to methylmalonyl-CoA mutase deficiency (OMIM:251000)
- TIMM22: combined oxidative phosphorylation deficiency 43 (OMIM:618851)
- GRM1: autosomal recessive spinocerebellar ataxia 13 (OMIM:614831)
- PRKDC: severe combined immunodeficiency due to DNA-PKcs deficiency (OMIM:615966)
- GATB: combined oxidative phosphorylation deficiency 41 (OMIM:618838)
- TJP2 (tight junction protein 2): cholestasis, progressive familial intrahepatic, 4 (OMIM:615878); hypercholanemia, familial 1 (OMIM:607748)
- TBC1D23: pontocerebellar hypoplasia, type 11 (OMIM:617695)
- ABCC9: intellectual disability and myopathy syndrome (OMIM:619719)
- ADAMTS15: arthrogryposis, distal, type 12 (OMIM:620545)
- HMOX1 (heme oxygenase 1): heme oxygenase 1 deficiency (OMIM:614034)
- SVBP: neurodevelopmental disorder with ataxia, hypotonia, and microcephaly (OMIM:618569)
- DNAH11: primary ciliary dyskinesia 7 (OMIM:611884)
- EGF: renal hypomagnesemia 4 (OMIM:611718)
- UCHL1: early-onset progressive neurodegeneration-blindness-ataxia-spasticity syndrome (OMIM:615491)
- GRN: neuronal ceroid lipofuscinosis 11 (OMIM:614706)
- MCFD2: factor 5 and Factor VIII, combined deficiency of, 2 (OMIM:613625)
- SLC30A7: ZIEGLER-HUANG SYNDROME (OMIM:620501)
- GFM2: combined oxidative phosphorylation deficiency 39 (OMIM:618397)
- KCNJ1: Bartter disease type 2 (OMIM:241200)
- EMILIN1: arterial tortuosity-bone fragility syndrome (OMIM:620908)
- MSTO1: mitochondrial myopathy-cerebellar ataxia-pigmentary retinopathy syndrome (OMIM:617675)
- STX11: familial hemophagocytic lymphohistiocytosis 4 (OMIM:603552)
- C1QBP: combined oxidative phosphorylation deficiency 33 (OMIM:617713)
- CDHR1: cone-rod dystrophy 15 (OMIM:613660)
- ANTXR2: hyaline fibromatosis syndrome (OMIM:228600)
- KLHL3: pseudohypoaldosteronism type 2D (OMIM:614495)
- PIGL: CHIME syndrome (OMIM:280000)
- DYM: Smith-McCort dysplasia 1 (OMIM:607326); Dyggve-Melchior-Clausen disease (OMIM:223800)
- PDE2A: intellectual developmental disorder with paroxysmal dyskinesia or seizures (OMIM:619150)
- KRT10: epidermolytic hyperkeratosis 2A, autosomal dominant (OMIM:620150); epidermolytic hyperkeratosis 2B, autosomal recessive (OMIM:620707)
- CLEC7A: Candidiasis, Familial, 4 (OMIM:613108)
- F13B: factor XIII, b subunit, deficiency of (OMIM:613235)
- FGF17: hypogonadotropic hypogonadism 7 with or without anosmia (OMIM:146110)
- USH1G: Usher syndrome type 1G (OMIM:606943)
- HSPD1: leukodystrophy, hypomyelinating, 4 (OMIM:612233)
- UNC45A: osteootohepatoenteric syndrome (OMIM:619377)
- SCN9A: neuropathy, hereditary sensory and autonomic, type 2A (OMIM:201300); channelopathy-associated congenital insensitivity to pain, autosomal recessive (OMIM:243000)
- KCNU1 (potassium calcium-activated channel subfamily U member 1): spermatogenic failure 79 (OMIM:620196)
- TTC5: neurodevelopmental disorder with cerebral atrophy and variable facial dysmorphism (OMIM:619244)
- MAD1L1: mosaic variegated aneuploidy syndrome 7 with inflammation and tumor predisposition (OMIM:620189)
- SCN5A: sudden infant death syndrome (OMIM:272120); sick sinus syndrome 1 (OMIM:608567)
- PLOD3: bone fragility with contractures, arterial rupture, and deafness (OMIM:612394)
- APOE: sea-blue histiocyte syndrome (OMIM:269600); hyperlipoproteinemia type 3 (OMIM:617347)
- MYLK: megacystis-microcolon-intestinal hypoperistalsis syndrome 1 (OMIM:249210)
- SHARPIN: autoinflammation with episodic fever and immune dysregulation (OMIM:620795)
- PALB2: Fanconi anemia complementation group N (OMIM:610832)
- SLC12A5: developmental and epileptic encephalopathy, 34 (OMIM:616645)
- MYZAP: cardiomyopathy, dilated, 2K (OMIM:620894)
- PSKH1: cholestasis, progressive familial intrahepatic, 13 (OMIM:620962)
- AGT: renal tubular dysgenesis of genetic origin (OMIM:267430)
- GCH1: dystonia 5 (OMIM:128230, occasional); GTP cyclohydrolase I deficiency with hyperphenylalaninemia (OMIM:233910)
- PIK3CG: immunodeficiency 97 with autoinflammation (OMIM:619802)
- ABCD3: congenital bile acid synthesis defect 5 (OMIM:616278)
- SLC41A1: nephronophthisis-like nephropathy 2 (OMIM:619468)
- SPIDR: ovarian dysgenesis 9 (OMIM:619665)
- WWOX: developmental and epileptic encephalopathy, 28 (OMIM:616211); autosomal recessive spinocerebellar ataxia 12 (OMIM:614322)
- SLC25A38: sideroblastic anemia 2 (OMIM:205950)
- SLC12A3: Gitelman syndrome (OMIM:263800)
- ALB: hyperthyroxinemia, familial dysalbuminemic (OMIM:615999); congenital analbuminemia (OMIM:616000)
- CD27: lymphoproliferative syndrome 2 (OMIM:615122)
- PCK2: phosphoenolpyruvate carboxykinase deficiency, mitochondrial (OMIM:261650)
- PMS2: mismatch repair cancer syndrome 4 (OMIM:619101)
- RNASEH2B: Aicardi-Goutieres syndrome 2 (OMIM:610181)
- ITGA7: congenital muscular dystrophy due to integrin alpha-7 deficiency (OMIM:613204)
- AARS1: trichothiodystrophy 8, nonphotosensitive (OMIM:619691); developmental and epileptic encephalopathy, 29 (OMIM:616339)
- MEI1: hydatidiform mole, recurrent, 3 (OMIM:618431)
- VPS45: congenital neutropenia-myelofibrosis-nephromegaly syndrome (OMIM:615285)
- GHSR: short stature due to GHSR deficiency (OMIM:615925)
- SEC24D: Cole-Carpenter syndrome 2 (OMIM:616294)
- HAL: histidinemia (OMIM:235800)
- MPC1: mitochondrial pyruvate carrier deficiency (OMIM:614741)
- MAK: retinitis pigmentosa 62 (OMIM:614181)
- TTC21B: asphyxiating thoracic dystrophy 4 (OMIM:613819); nephronophthisis 12 (OMIM:613820)
- AGPS: rhizomelic chondrodysplasia punctata type 3 (OMIM:600121)
- ODAD3 (outer dynein arm docking complex subunit 3): primary ciliary dyskinesia 30 (OMIM:616037)
- HOXC13: ectodermal dysplasia 9, hair/nail type (OMIM:614931)
- USB1: poikiloderma with neutropenia (OMIM:604173)
- SLC25A19: Amish lethal microcephaly (OMIM:607196); progressive demyelinating neuropathy with bilateral striatal necrosis (OMIM:613710)
- TDRD7: cataract 36 (OMIM:613887)
- TBXT (T-box transcription factor T): sacral agenesis-abnormal ossification of the vertebral bodies-persistent notochordal canal syndrome (OMIM:615709)
- WEE2 (WEE2 oocyte meiosis inhibiting kinase): oocyte maturation defect 5 (OMIM:617996)
- CYP11B2: corticosterone methyloxidase type 1 deficiency (OMIM:203400); corticosterone methyloxidase type 2 deficiency (OMIM:610600)
- GYG1: polyglucosan body myopathy type 2 (OMIM:616199); glycogen storage disease XV (OMIM:613507)
- PANK2: pantothenate kinase-associated neurodegeneration (OMIM:234200)
- IGHMBP2: autosomal recessive distal spinal muscular atrophy 1 (OMIM:604320); Charcot-Marie-Tooth disease axonal type 2S (OMIM:616155)
- DAG1: muscular dystrophy-dystroglycanopathy (congenital with brain and eye anomalies), type A9 (OMIM:616538); autosomal recessive limb-girdle muscular dystrophy type 2P (OMIM:613818)
- PPT1: neuronal ceroid lipofuscinosis 1 (OMIM:256730)
- G6PC3: autosomal recessive severe congenital neutropenia due to G6PC3 deficiency (OMIM:612541)
- OSTM1: autosomal recessive osteopetrosis 5 (OMIM:259720)
- CD3G: combined immunodeficiency due to CD3gamma deficiency (OMIM:615607)
- LRP5: osteoporosis-pseudoglioma syndrome (OMIM:259770); exudative vitreoretinopathy 4 (OMIM:601813)
- TARS2 (threonyl-tRNA synthetase 2, mitochondrial): combined oxidative phosphorylation defect type 21 (OMIM:615918)
- CATSPERT: spermatogenic failure 68 (OMIM:619805)
- POPDC3: muscular dystrophy, limb-girdle, autosomal recessive 26 (OMIM:618848)
- NEK1: short-rib thoracic dysplasia 6 with or without polydactyly (OMIM:263520); orofaciodigital syndrome II (OMIM:252100)
- CAP2: cardiomyopathy, dilated, 2I (OMIM:620462)
- CYBA: granulomatous disease, chronic, autosomal recessive, cytochrome b-negative (OMIM:233690)
- C12orf57: temtamy syndrome (OMIM:218340)
- RAX2: retinitis pigmentosa 95 (OMIM:620102)
- NUP88: fetal akinesia deformation sequence 4 (OMIM:618393)
- GP1BA: Bernard-Soulier syndrome (OMIM:231200); non-arteritic anterior ischemic optic neuropathy (OMIM:258660)
- RINT1: infantile liver failure syndrome 3 (OMIM:618641)
- YARS1: neurologic, endocrine, and pancreatic disease, multisystem, infantile-onset 2 (OMIM:619418)
- RNU4ATAC: Lowry-Wood syndrome (OMIM:226960); microcephalic osteodysplastic primordial dwarfism type I (OMIM:210710); Roifman syndrome (OMIM:616651)
- TREX1: Aicardi-Goutieres syndrome 1 (OMIM:225750)
- TMTC3: lissencephaly 8 (OMIM:617255)
- WASHC5: Ritscher-Schinzel syndrome 1 (OMIM:220210)
- POPDC1: autosomal recessive limb-girdle muscular dystrophy type 2X (OMIM:616812)
- HEXA: Tay-Sachs disease (OMIM:272800)
- HS2ST1: neurofacioskeletal syndrome with or without renal agenesis (OMIM:619194)
- VRK1: neuronopathy, distal hereditary motor, autosomal recessive 10 (OMIM:620542); pontocerebellar hypoplasia type 1A (OMIM:607596)
- DDHD1: hereditary spastic paraplegia 28 (OMIM:609340)
- TET3: Beck-Fahrner syndrome (OMIM:618798)
- NDUFA9: mitochondrial complex I deficiency, nuclear type 26 (OMIM:618247)
- MYO18B (myosin XVIIIB): Klippel-Feil anomaly-myopathy-facial dysmorphism syndrome (OMIM:616549)
- IFIH1: immunodeficiency 95 (OMIM:619773)
- CLDN9: hearing loss, autosomal recessive 116 (OMIM:619093)
- CSTA: peeling skin syndrome 4 (OMIM:607936)
- GLI1: polydactyly, postaxial, type A8 (OMIM:618123); polydactyly of a biphalangeal thumb (OMIM:174400)
- GLYCTK (glycerate kinase): D-glyceric aciduria (OMIM:220120)
- COL12A1: Ullrich congenital muscular dystrophy 2 (OMIM:616470)
- SLC25A12: developmental and epileptic encephalopathy, 39 (OMIM:612949)
- AIMP1: leukodystrophy, hypomyelinating, 3 (OMIM:260600)
- C14orf39 (chromosome 14 open reading frame 39): spermatogenic failure 52 (OMIM:619202); premature ovarian failure 18 (OMIM:619203)
- FDXR: auditory neuropathy-optic atrophy syndrome (OMIM:617717); multiple mitochondrial dysfunctions syndrome 9B (OMIM:620887)
- CARD9: predisposition to invasive fungal disease due to CARD9 deficiency (OMIM:212050)
- PNPT1: combined oxidative phosphorylation defect type 13 (OMIM:614932); autosomal recessive nonsyndromic hearing loss 70 (OMIM:614934)
- EDN1: auriculocondylar syndrome 3 (OMIM:615706)
- RNU12: craniosynostosis-anal anomalies-porokeratosis syndrome (OMIM:603116); autosomal recessive spinocerebellar ataxia 33 (OMIM:620208)
- CHKA: neurodevelopmental disorder with microcephaly, movement abnormalities, and seizures (OMIM:620023)
- EEFSEC: neurodevelopmental disorder with progressive spasticity and brain abnormalities (OMIM:621102)
